Organism: Homo sapiens
Source: Rat Genome Database disease ontology annotations
Evidence codes: EXP inferred from experiment; IAGP association of genotype and phenotype; ISS sequence or structural similarity

Genes annotated directly (1):
- SLC12A1 (solute carrier family 12 member 1): EXP from CTD; IAGP from ClinVar; IAGP from OMIM; 10 more

Disease: Bartter disease type 1
A Bartter disease that has material basis in homozygous or compound heterozygous mutation in the sodium-potassium-chloride cotransporter-2 gene (SLC12A1) on chromosome 15q21.
Identifier: DOID:0110142
Synonyms: BARTS1; Bartter syndrome type 1; Bartter syndrome type 1 antenatal; Hyperprostaglandin E syndrome 1; HYPOKALEMIC ALKALOSIS WITH HYPERCALCIURIA 1, ANTENATAL; Hypokalemic alkalosis with hypercalciuria, antenatal
Parent terms: is a Bartter disease
